Organism: Drosophila melanogaster
Source: Alliance of Genome Resources disease annotations
Evidence codes: IEA electronic annotation

Associated genes (3):
- Toll-9 (Toll-9): implicated via orthology, IEA based on TLR2 (Hsa) | marker via orthology, IEA based on TLR2 (Hsa)
- Tl (Toll): marker via orthology, IEA based on TLR2 (Hsa), TLR4 (Hsa) | implicated via orthology, IEA based on TLR2 (Hsa)
- Tehao (tehao): marker via orthology, IEA based on TLR2 (Hsa), TLR4 (Hsa) | implicated via orthology, IEA based on TLR2 (Hsa)

Disease: cystic echinococcosis
An echinococcosis that is caused by the larvae of Echinococcus granulosus. Hepatic involvement can result in abdominal pain, a mass in the hepatic area, and biliary duct obstruction. Pulmonary involvement can produce chest pain, cough, and hemoptysis. Rupture of the cysts produce fever, urticaria, eosinophilia, and anaphylactic shock, as well as cyst dissemination. Brain, bone, heart can also be infected.
Identifier: DOID:1495
Synonyms: echinococcus granulosus; echinococcus granulosus infection; echinococcus granulosus infection of lung; echinococcus granulosus infection of thyroid; echinococcus granulosus infectious disease; echinococcus granulosus infectious disease of liver
Parent terms: is a bone disease; is a heart disease; is a echinococcosis; is a liver disease; is a lung disease; is a brain disease
